# hypothalamus (part 1 of 9)

Organism: Mus musculus
Source: Alliance of Genome Resources curated wild-type expression
Aspect: anatomical structure
Further genes annotated only to more specific terms: 372

Genes expressed here (3748):
- Prps2: (TS23, RNA in situ) PMID:16602821; (TS28, RNA in situ) PMID:16602821
- Chrm4: (TS28, knock-in reporter) PMID:24194600; (TS22, RNA in situ) PMID:14681479; 2 more
- Ric8b: (TS28, knock-in reporter) PMID:24194600
- Aars1: (TS22, RNA in situ) PMID:14681479
- Boll: (TS27, RNA in situ) PMID:16033648
- Kiss1: (TS23, RNA in situ) PMID:25855171; (TS25, RT-PCR) PMID:24130552
- Epha8: (TS28, RNA in situ) PMID:16602821; (TS23, RNA in situ) PMID:16602821
- Six6: (TS22, RNA in situ) PMID:15973738; (TS22, RNA in situ) PMID:15226823; 11 more
- Spag9: (TS28, RNA in situ) PMID:16602821; (TS23, RNA in situ) PMID:16602821
- Ldb1: (TS27, RNA in situ) PMID:15618518; (TS21, RNA in situ) PMID:15618518; 2 more
- Rint1: (TS28, knock-in reporter) PMID:24194600
- Il12a: (TS28, knock-in reporter) PMID:24194600
- Gabrg1: (TS28, RNA in situ) PMID:16602821; (TS23, RNA in situ) PMID:16602821
- Casp12: (TS28, knock-in reporter)
- Lhx4: (TS21, RNA in situ) PMID:15618518; (TS21, RNA in situ) PMID:21525287
- Nedd4l: (TS28, RNA in situ) PMID:16602821; (TS23, RNA in situ) PMID:16602821
- Btbd3: (TS28, knock-in reporter) PMID:24194600
- Eif1b: (TS28, knock-in reporter) PMID:24194600
- Tuba8: (TS23, RNA in situ) PMID:19896110
- Scamp5 (secretory carrier membrane protein 5): (TS28, knock-in reporter) PMID:24194600
- Eno3: (TS22, RNA in situ) PMID:14681479
- Sorbs1: (TS23, RNA in situ) PMID:16602821; (TS28, RNA in situ) PMID:16602821
- Kyat1: (TS28, knock-in reporter) PMID:24194600
- Cbx5: (TS28, RNA in situ) PMID:16602821; (TS23, RNA in situ) PMID:16602821; 1 more
- Sf3b4: (TS27, RNA in situ) PMID:16033648
- Sirt6: (TS23, RNA in situ) PMID:16602821; (TS28, RNA in situ) PMID:16602821
- Lpar2 (lysophosphatidic acid receptor 2): (TS23, RNA in situ) PMID:16602821; (TS28, RNA in situ) PMID:16602821
- Plxna3: (TS22, RNA in situ) PMID:14681479; (TS28, RNA in situ) PMID:16602821; 1 more
- Hoxd4: (TS21, RNA in situ) PMID:15618518
- Abcc9 (ATP-binding cassette, sub-family C member 9): (TS22, RNA in situ) PMID:14681479
- Whamm: (TS28, knock-in reporter) PMID:24194600
- Kirrel3: (TS25, RNA in situ) PMID:15908127; (TS24, RNA in situ) PMID:22205279; 1 more
- Adcy6: (TS28, RNA in situ) PMID:16602821; (TS28, RNA in situ) PMID:16615126; 2 more
- Rin3: (TS28, knock-in reporter) PMID:24194600
- Prkab1: (TS28, knock-in reporter) PMID:24194600
- H2-Aa (histocompatibility 2, class II antigen A, alpha): (TS23, RNA in situ) PMID:16602821; (TS28, RNA in situ) PMID:16602821
- Trpv4: (TS28, RNA in situ) PMID:16602821; (TS23, RNA in situ) PMID:16602821
- Blk: (TS23, RNA in situ) PMID:16602821; (TS28, RNA in situ) PMID:16602821
- Wdr45: (TS28, western) PMID:34799629
- Mlx: (TS28, knock-in reporter) PMID:24194600
- Shh (sonic hedgehog signaling molecule): (TS22, immunohistochemistry) PMID:28807898; (TS28, RNA in situ) PMID:16602821; 14 more
- Ankrd26: (TS28, RT-PCR) PMID:18162531
- Trim62: (TS21, RNA in situ) PMID:15618518
- Dnajc28: (TS28, knock-in reporter) PMID:24194600
- Atp6v0b: (TS22, RNA in situ) PMID:14681479
- Adrb2: (TS28, RNA in situ) PMID:16602821; (TS23, RNA in situ) PMID:16602821
- Celsr3: (TS25, RNA in situ) PMID:16487141; (TS28, RNA in situ) PMID:16602821; 2 more
- Klc1: (TS23, RNA in situ) PMID:16602821; (TS28, RNA in situ) PMID:16602821
- Ncoa2: (TS28, RNA in situ) PMID:16602821; (TS23, RNA in situ) PMID:16602821
- Sox14: (TS27, RNA in situ) PMID:15618518; (TS21, RNA in situ) PMID:15618518
- Tspan14: (TS28, RNA in situ) PMID:16602821; (TS23, RNA in situ) PMID:16602821
- Cic: (TS21, RNA in situ) PMID:15618518
- Nr2c1: (TS21, RNA in situ) PMID:15618518
- Ctdspl2 (CTD small phosphatase like 2): (TS28, knock-in reporter) PMID:24194600
- Zcchc17 (zinc finger, CCHC domain containing 17): (TS27, RNA in situ) PMID:16033648
- Cyp19a1: (TS25, RT-PCR) PMID:9630396; (TS27, RT-PCR) PMID:9630396; 7 more
- Avp: (TS22, immunohistochemistry) PMID:15182301; (TS26, RT-PCR) PMID:33504846; 18 more
- Snrpe: (TS23, RNA in situ) PMID:16602821; (TS28, RNA in situ) PMID:16602821
- Gbx2: (TS27, RNA in situ) PMID:15618518; (TS22, knock-in reporter) PMID:28219675; 2 more
- Nras: (TS28, knock-in reporter) PMID:24194600; (TS23, RNA in situ) PMID:16602821; 1 more
- Pdxdc1: (TS28, RNA in situ) PMID:16602821; (TS23, RNA in situ) PMID:16602821
- B4galt3: (TS22, RNA in situ) PMID:14681479
- Apc2: (TS23, RNA in situ) PMID:21267068
- Cyp39a1: (TS22, RNA in situ) PMID:14681479
- Rpp25: (TS22, RNA in situ) PMID:14681479
- Sdhc: (TS28, knock-in reporter) PMID:24194600; (TS22, RNA in situ) PMID:14681479
- Rnf11: (TS21, RNA in situ) PMID:15618518; (TS22, RNA in situ) PMID:14681479
- Cyp27a1: (TS28, RNA in situ) PMID:16602821; (TS23, RNA in situ) PMID:16602821
- Trim44: (TS23, RNA in situ) PMID:16602821; (TS28, RNA in situ) PMID:16602821
- Tomm6: (TS21, RNA in situ) PMID:15618518; (TS28, knock-in reporter) PMID:24194600
- Rasa1 (RAS p21 protein activator 1): (TS28, knock-in reporter) PMID:24194600
- Rxra: (TS21, RNA in situ) PMID:21525287; (TS21, RNA in situ) PMID:15618518; 1 more
- Slc32a1: (TS23, RNA in situ) PMID:21267068; (TS23, RNA in situ) PMID:16602821; 2 more
- Zfp358: (TS21, RNA in situ) PMID:15618518
- Aldh6a1: (TS28, RNA in situ) PMID:16602821; (TS23, RNA in situ) PMID:16602821
- Klhl1 (kelch-like 1): (TS22, RNA in situ) PMID:19515692
- Pum1: (TS27, RNA in situ) PMID:16033648
- Enpp5: (TS28, knock-in reporter) PMID:24194600; (TS28, RNA in situ) PMID:16602821; 1 more
- Dppa1: (TS28, knock-in reporter) PMID:24194600; (TS28, RNA in situ) PMID:16602821; 1 more
- Grik1: (TS28, knock-in reporter) PMID:24194600; (TS22, RNA in situ) PMID:14681479
- Rlbp1: (TS22, RNA in situ) PMID:21996446; (TS22, immunohistochemistry) PMID:21996446
- Kitl: (TS22, RNA in situ) PMID:14681479
- Itm2c: (TS23, RNA in situ) PMID:16602821; (TS28, RNA in situ) PMID:16602821
- Patz1: (TS21, RNA in situ) PMID:15618518
- Trp53inp1: (TS22, RNA in situ) PMID:14681479
- Syt1: (TS22, RNA in situ) PMID:14681479
- Sf3b3: (TS27, RNA in situ) PMID:16033648
- Tnni1: (TS28, knock-in reporter) PMID:24194600
- Ephb1: (TS28, RNA in situ) PMID:16602821; (TS22, RNA in situ) PMID:14681479; 1 more
- Tac2: (TS28, RNA in situ) PMID:16602821
- Tcf19: (TS28, RT-PCR) PMID:23860123
- Nuak1: (TS20, knock-in reporter) PMID:16715502
- Hsd11b1 (hydroxysteroid 11-beta dehydrogenase 1): (TS22, RNA in situ) PMID:14681479
- Cdh1 (cadherin 1): (TS23, RNA in situ) PMID:16602821; (TS28, RNA in situ) PMID:16602821; 1 more
- Zfhx2: (TS21, RNA in situ) PMID:16257534; (TS21, RNA in situ) PMID:15618518
- Crat: (TS22, RNA in situ) PMID:14681479
- Ess2: (TS28, RNA in situ) PMID:16602821; (TS23, RNA in situ) PMID:16602821
- Sh3bgr: (TS22, RNA in situ) PMID:14681479
- Cd81: (TS22, RNA in situ) PMID:14681479
- Dnajc15: (TS28, knock-in reporter) PMID:24194600
- Tpi1 (triosephosphate isomerase 1): (TS22, RNA in situ) PMID:14681479
- Tdrd7: (TS27, RNA in situ) PMID:16033648
- Notch1: (TS21, RNA in situ) PMID:15882997; (TS28, knock-in reporter) PMID:24194600
- Usp2: (TS28, knock-in reporter) PMID:24194600
- Dtna: (TS23, RNA in situ) PMID:16602821; (TS28, RNA in situ) PMID:16602821
- Tspan5: (TS22, RNA in situ) PMID:11472858; (TS24, RNA in situ) PMID:11472858
- Ehhadh (enoyl-Coenzyme A, hydratase/3-hydroxyacyl Coenzyme A dehydrogenase): (TS28, RNA in situ) PMID:16602821; (TS23, RNA in situ) PMID:16602821; 1 more
- Pde2a: (TS22, RNA in situ) PMID:14681479
- Cadm3: (TS28, RNA in situ) PMID:15893517
- Atp2b3: (TS22, RNA in situ) PMID:14681479
- Ppih: (TS28, RNA in situ) PMID:16602821; (TS23, RNA in situ) PMID:16602821
- Nts: (TS28, RNA in situ) PMID:16602821; (TS23, RNA in situ) PMID:16602821
- Slc30a10: (TS28, RNA in situ) PMID:16602821; (TS23, RNA in situ) PMID:16602821
- C1qtnf5: (TS28, knock-in reporter) PMID:24194600
- Flt3l: (TS28, RNA in situ) PMID:16602821; (TS23, RNA in situ) PMID:16602821
- Omp: (TS23, RNA in situ) PMID:16602821; (TS28, RNA in situ) PMID:16602821
- Dlx1: (TS20, RNA in situ) PMID:9389446; (TS20, RNA in situ) PMID:9256348; 21 more
- Rnf128: (TS22, RNA in situ) PMID:14681479
- Qtrt1 (queuine tRNA-ribosyltransferase catalytic subunit 1): (TS22, RNA in situ) PMID:14681479
- Abcb7: (TS28, RNA in situ) PMID:16602821; (TS23, RNA in situ) PMID:16602821
- Ferd3l (Fer3 like bHLH transcription factor): (TS28, RT-PCR) PMID:11472856; (TS26, RT-PCR) PMID:11472856
- Sox3: (TS20, immunohistochemistry) PMID:23665444; (TS22, immunohistochemistry) PMID:23665444; 2 more
- Gpr142: (TS26, RNA in situ) PMID:16378626
- Epas1: (TS28, knock-in reporter) PMID:24194600
- Bcl9 (B cell CLL/lymphoma 9): (TS23, RNA in situ) PMID:21267068
- Exosc8: (TS28, knock-in reporter) PMID:24194600
- Crxos: (TS23, RNA in situ) PMID:16602821; (TS28, RNA in situ) PMID:16602821
- Efnb2: (TS28, RNA in situ) PMID:16602821; (TS21, immunohistochemistry) PMID:15240555; 1 more
- F2r: (TS28, RNA in situ) PMID:16602821; (TS23, RNA in situ) PMID:16602821
- Hmx2: (TS20, knock-in reporter) PMID:11748138; (TS25, RNA in situ) PMID:8541222; 8 more
- Gldc: (TS23, RNA in situ) PMID:16602821; (TS28, RNA in situ) PMID:16602821
- Otud6b: (TS28, knock-in reporter) PMID:28343629; (TS28, knock-in reporter) PMID:24194600
- Cdh8: (TS22, RNA in situ) PMID:14681479; (TS22, RNA in situ) PMID:17953485; 4 more
- Nup62: (TS28, knock-in reporter) PMID:24194600
- Adora2a: (TS23, RNA in situ) PMID:16602821; (TS28, RNA in situ) PMID:16602821
- Eef1akmt2: (TS28, knock-in reporter) PMID:24194600
- Rhoj: (TS23, RNA in situ) PMID:16602821; (TS28, RNA in situ) PMID:16602821
- Tnc: (TS28, RNA in situ) PMID:16602821; (TS23, RNA in situ) PMID:16602821
- Fosl2: (TS28, RNA in situ) PMID:7700631
- Hacd4: (TS28, RNA in situ) PMID:16602821; (TS23, RNA in situ) PMID:16602821
- Med14: (TS22, RNA in situ) PMID:14681479
- Sst: (TS22, immunohistochemistry) PMID:10803593; (TS23, immunohistochemistry) PMID:10803593; 3 more
- Spry2: (TS28, RNA in situ) PMID:23643382
- Prdx1: (TS22, RNA in situ) PMID:14681479
- Srgap3: (TS22, RNA in situ) PMID:14681479; (TS23, RNA in situ) PMID:16602821; 1 more
- Tcaim: (TS28, knock-in reporter) PMID:24194600
- Rbms3 (RNA binding motif, single stranded interacting protein): (TS27, RNA in situ) PMID:16033648
- Zic1: (TS28, RNA in situ) PMID:16602821; (TS23, RNA in situ) PMID:16602821
- Smo: (TS28, RNA in situ) PMID:16602821; (TS23, RNA in situ) PMID:16602821
- Sod1: (TS22, RNA in situ) PMID:14681479; (TS28, RNA in situ) PMID:16602821; 1 more
- Nomo1: (TS23, RNA in situ) PMID:16602821; (TS28, RNA in situ) PMID:16602821
- Tmod3: (TS22, RNA in situ) PMID:14681479
- Map3k7cl: (TS22, RNA in situ) PMID:14681479
- Rbp4: (TS28, RNA in situ) PMID:16602821; (TS23, RNA in situ) PMID:16602821
- Gsx1: (TS27, RNA in situ) PMID:15618518; (TS22, RNA in situ) PMID:14681479; 2 more
- Pkn1 (protein kinase N1): (TS28, knock-in reporter) PMID:24194600
- Uncx: (TS22, RNA in situ) PMID:14681479; (TS20, RNA in situ) PMID:9286595; 3 more
- Egfr: (TS28, RNA in situ) PMID:16602821; (TS23, RNA in situ) PMID:16602821
- Atp9a: (TS28, RNA in situ) PMID:16602821; (TS23, RNA in situ) PMID:16602821
- Btg2: (TS28, knock-in reporter) PMID:24194600
- Gad2: (TS21, immunohistochemistry) PMID:11782417; (TS20, RNA in situ) PMID:10931484; 2 more
- Ldb2: (TS20, RNA in situ) PMID:16860307
- Ctps2 (cytidine 5'-triphosphate synthase 2): (TS22, RNA in situ) PMID:14681479
- Larp6: (TS27, RNA in situ) PMID:16033648
- Dclk2: (TS22, RNA in situ) PMID:14681479
- Spry4: (TS28, RNA in situ) PMID:23643382
- Cdc20: (TS23, RNA in situ) PMID:21267068
- Stau2: (TS23, RNA in situ) PMID:16602821; (TS27, RNA in situ) PMID:16033648; 1 more
- Zmiz2 (zinc finger, MIZ-type containing 2): (TS28, knock-in reporter) PMID:24194600; (TS21, RNA in situ) PMID:15618518
- Trp53: (TS23, RNA in situ) PMID:16602821; (TS28, knock-in reporter) PMID:24194600; 1 more
- Jun: (TS22, RNA in situ) PMID:14681479
- Stradb: (TS23, RNA in situ) PMID:16602821; (TS28, RNA in situ) PMID:16602821
- Sfxn1: (TS28, knock-in reporter) PMID:24194600
- Bbs2: (TS28, RNA in situ) PMID:16602821; (TS23, RNA in situ) PMID:16602821
- Akr1b8 (aldo-keto reductase family 1, member B8): (TS28, knock-in reporter) PMID:24194600
- Ccr5: (TS23, RNA in situ) PMID:16602821; (TS28, RNA in situ) PMID:16602821
- Ube3c: (TS22, RNA in situ) PMID:14681479
- Cpe (carboxypeptidase E): (TS22, RNA in situ) PMID:14681479; (TS28, RNA in situ) PMID:16602821; 1 more
- Rnf130: (TS28, RNA in situ) PMID:16602821; (TS23, RNA in situ) PMID:16602821
- Sgk3: (TS22, RNA in situ) PMID:14681479
- Primpol (primase and polymerase (DNA-directed)): (TS28, knock-in reporter) PMID:24194600
- Pdlim4: (TS21, RNA in situ) PMID:15618518; (TS27, RNA in situ) PMID:15618518
- Gcsh (glycine cleavage system protein H (aminomethyl carrier)): (TS22, RNA in situ) PMID:14681479
- Clpx: (TS28, knock-in reporter) PMID:24194600
- Ntan1: (TS22, RNA in situ) PMID:14681479
- Atf7: (TS28, RNA in situ) PMID:16602821; (TS23, RNA in situ) PMID:16602821
- Kdm8: (TS28, knock-in reporter) PMID:24194600
- Akap12 (A kinase anchor protein 12): (TS28, RNA in situ) PMID:16602821; (TS23, RNA in situ) PMID:16602821
- Ccnt2: (TS28, knock-in reporter) PMID:24194600
- Ckb: (TS22, RNA in situ) PMID:14681479; (TS28, RNA in situ) PMID:16602821; 1 more
- Zfp609: (TS28, knock-in reporter) PMID:24194600
- Frmd4b: (TS28, knock-in reporter) PMID:24194600
- Jph4: (TS28, RNA in situ) PMID:14559359; (TS28, RNA in situ) PMID:16602821; 1 more
- Dhx9: (TS27, RNA in situ) PMID:16033648
- Cask: (TS22, RNA in situ) PMID:14681479
- Tnks2: (TS28, knock-in reporter) PMID:24194600
- Tacr3: (TS22, RNA in situ) PMID:14681479
- Chlsn: (TS28, knock-in reporter) PMID:24194600
- Abat: (TS22, RNA in situ) PMID:14681479
- Crhr2: (TS23, RNA in situ) PMID:16602821; (TS28, RNA in situ) PMID:16602821; 1 more
- Atp6v0a1: (TS22, RNA in situ) PMID:14681479
- Setd6: (TS28, knock-in reporter) PMID:24194600
- Pcnx3: (TS28, knock-in reporter) PMID:24194600
- Tmlhe: (TS20, RNA in situ) PMID:17408883
- Hmox1: (TS22, RNA in situ) PMID:14681479
- Jtb: (TS28, knock-in reporter) PMID:24194600
- Adgrd1 (adhesion G protein-coupled receptor D1): (TS28, RT-PCR) PMID:31202927
- S100a10 (S100 calcium binding protein A10 (calpactin)): (TS23, RNA in situ) PMID:16602821; (TS28, RNA in situ) PMID:16602821; 1 more
- Pdlim3: (TS21, RNA in situ) PMID:15618518; (TS27, RNA in situ) PMID:15618518
- Dbn1: (TS28, knock-in reporter) PMID:24194600
- Hhipl1 (hedgehog interacting protein-like 1): (TS28, knock-in reporter) PMID:24194600
- 1810015C11Rik: (TS23, RNA in situ) PMID:16602821; (TS28, RNA in situ) PMID:16602821
- Mgat4b: (TS22, RNA in situ) PMID:14681479
- Prpf40a: (TS28, RNA in situ) PMID:16602821; (TS23, RNA in situ) PMID:16602821; 1 more
- Lrfn5: (TS28, RNA in situ) PMID:16602821; (TS23, RNA in situ) PMID:16602821
- Pde6d (phosphodiesterase 6D, cGMP-specific, rod, delta): (TS22, RNA in situ) PMID:14681479
- Cpa6: (TS28, RT-PCR) PMID:15950771
- BC005537: (TS28, RNA in situ) PMID:16602821; (TS23, RNA in situ) PMID:16602821
- Dhx40: (TS28, knock-in reporter) PMID:24194600
- Shox2: (TS21, RNA in situ) PMID:15618518
- Fzd6: (TS22, RNA in situ) PMID:14681479; (TS23, RNA in situ) PMID:21267068
- Heyl: (TS28, knock-in reporter) PMID:24194600
- Guca1a (guanylate cyclase activator 1a (retina)): (TS28, RNA in situ) PMID:16602821; (TS23, RNA in situ) PMID:16602821
- Hddc3: (TS23, RNA in situ) PMID:16602821; (TS28, RNA in situ) PMID:16602821
- Negr1: (TS22, RNA in situ) PMID:14681479
- Uhrf1: (TS21, RNA in situ) PMID:15618518
- Mmp16: (TS28, knock-in reporter); (TS28, knock-in reporter) PMID:24194600
- Plp1: (TS27, RNA in situ) PMID:7869079; (TS20, RNA in situ) PMID:11171336; 5 more
- Gabra2: (TS25, RT-PCR) PMID:39924964; (TS23, immunohistochemistry) PMID:10022198
- Pttg1: (TS23, RNA in situ) PMID:16602821; (TS28, RNA in situ) PMID:16602821
- Dll1 (delta like canonical Notch ligand 1): (TS22, RNA in situ) PMID:14681479; (TS23, RNA in situ) PMID:16602821; 1 more
- Mta2: (TS27, RNA in situ) PMID:15618518; (TS21, RNA in situ) PMID:15618518
- Mc3r: (TS23, RNA in situ) PMID:16602821; (TS28, RNA in situ) PMID:16602821
- Foxn3: (TS21, RNA in situ) PMID:15618518
- Esyt3: (TS28, knock-in reporter) PMID:24194600
- Rtn3: (TS28, RNA in situ) PMID:14664809; (TS27, RNA in situ) PMID:15618518; 1 more
- Nkain3: (TS23, RNA in situ) PMID:16602821; (TS28, RNA in situ) PMID:16602821
- Arhgef10: (TS28, knock-in reporter) PMID:24194600
- Rnft2: (TS28, knock-in reporter) PMID:24194600
- Nt5c: (TS28, knock-in reporter) PMID:24194600
- Ptma: (TS28, RNA in situ) PMID:16602821; (TS23, RNA in situ) PMID:16602821
- Rnf187: (TS27, RNA in situ) PMID:15618518
- Dusp2: (TS23, RNA in situ) PMID:16602821; (TS28, RNA in situ) PMID:16602821
- Tnfaip1: (TS28, RT-PCR) PMID:24737445
- Rad54b: (TS22, RNA in situ) PMID:14681479
- Nup133: (TS28, knock-in reporter) PMID:24194600
- Sirt3: (TS28, knock-in reporter) PMID:24194600
- Sez6 (seizure related gene 6): (TS23, RNA in situ) PMID:16602821; (TS28, RNA in situ) PMID:16602821
- Ap1g1: (TS28, knock-in reporter) PMID:24194600
- En2: (TS28, RNA in situ) PMID:16602821; (TS23, RNA in situ) PMID:16602821
- Mrm3: (TS28, knock-in reporter) PMID:24194600
- Hbb-bs: (TS23, RNA in situ) PMID:16602821; (TS28, RNA in situ) PMID:16602821
- Ehf: (TS28, RNA in situ) PMID:16602821; (TS23, RNA in situ) PMID:16602821
- Pyroxd1: (TS28, RNA in situ) PMID:16602821; (TS23, RNA in situ) PMID:16602821
- Chodl: (TS22, RNA in situ) PMID:14681479
- Tspan7 (tetraspanin 7): (TS28, RNA in situ) PMID:16602821; (TS23, RNA in situ) PMID:16602821
- Ddx3x: (TS22, RNA in situ) PMID:14681479
- Gng7 (guanine nucleotide binding protein (G protein), gamma 7): (TS28, RNA in situ) PMID:16602821; (TS23, RNA in situ) PMID:16602821
- Ca8: (TS28, RNA in situ) PMID:16602821; (TS22, RNA in situ) PMID:14681479
- Pink1: (TS28, knock-in reporter) PMID:24194600
- Kdm5c: (TS27, RT-PCR) PMID:31691806
- Thrsp: (TS22, RNA in situ) PMID:14681479; (TS28, RNA in situ) PMID:16602821; 1 more
- Lmx1a: (TS21, knock-in reporter) PMID:21440093; (TS20, RNA in situ) PMID:12351192; 2 more
- Daam1: (TS23, RNA in situ) PMID:21267068; (TS28, knock-in reporter) PMID:24194600
- Rnf14: (TS21, RNA in situ) PMID:15618518
- Efna1: (TS22, RNA in situ) PMID:14681479; (TS23, RNA in situ) PMID:16602821; 1 more
- Mir205 (microRNA 205): (TS28, RT-PCR) PMID:30982661
- Pmel: (TS22, RNA in situ) PMID:14681479
- Cnot6: (TS22, RNA in situ) PMID:14681479
- Foxp2: (TS27, RNA in situ) PMID:15618518; (TS21, RNA in situ) PMID:15618518; 4 more
- Rab34 (RAB34, member RAS oncogene family): (TS28, knock-in reporter) PMID:24194600
- Ccdc28a: (TS28, knock-in reporter) PMID:24194600
- Ube2g2: (TS22, RNA in situ) PMID:14681479
- Zfp647: (TS23, RNA in situ) PMID:21267068
- Rdx: (TS28, knock-in reporter) PMID:24194600
- Rbck1: (TS28, RNA in situ) PMID:16602821; (TS23, RNA in situ) PMID:16602821
- Foxn4: (TS28, RNA in situ) PMID:16602821; (TS23, RNA in situ) PMID:16602821
- Als2: (TS28, RNA in situ) PMID:16602821; (TS28, western) PMID:15686953; 1 more
- Mbp: (TS28, RNA in situ) PMID:16602821
- Cln5: (TS28, immunohistochemistry) PMID:25303899; (TS28, immunohistochemistry) PMID:15207259; 2 more
- Tgtp2 (T cell specific GTPase 2): (TS22, RNA in situ) PMID:14681479
- St18: (TS20, RNA in situ) PMID:24214099; (TS21, RNA in situ) PMID:24214099
- Hemgn: (TS28, knock-in reporter) PMID:24194600
- Bola1: (TS28, knock-in reporter) PMID:24194600
- Ecel1: (TS23, RNA in situ) PMID:16602821; (TS28, RNA in situ) PMID:16602821
- Galnt16: (TS22, RNA in situ) PMID:14681479
- Slc43a2: (TS23, RNA in situ) PMID:21267068
- Ppp4r3b (protein phosphatase 4 regulatory subunit 3B): (TS23, RNA in situ) PMID:16602821; (TS28, RNA in situ) PMID:16602821
- Celf1: (TS27, RNA in situ) PMID:16033648
- Pde12: (TS28, knock-in reporter) PMID:24194600
- Trim67: (TS23, immunohistochemistry) PMID:29911180
- Eed: (TS28, RNA in situ) PMID:16602821; (TS23, RNA in situ) PMID:16602821
- Cux2: (TS27, RNA in situ) PMID:15618518; (TS21, RNA in situ) PMID:15618518
- Rsad1: (TS28, knock-in reporter) PMID:24194600
- Insl5: (TS28, RT-PCR) PMID:27069866
- Chd4: (TS21, RNA in situ) PMID:21525287; (TS21, RNA in situ) PMID:15618518; 1 more
- Rundc3a: (TS28, knock-in reporter) PMID:24194600
- Zcchc13: (TS27, RNA in situ) PMID:16033648
- Ackr3: (TS23, RNA in situ) PMID:16602821; (TS28, RNA in situ) PMID:16602821
- Mertk: (TS28, RNA in situ) PMID:16602821; (TS23, RNA in situ) PMID:16602821
- Nr1h4: (TS21, RNA in situ) PMID:15618518
- Plcd4: (TS22, RNA in situ) PMID:14681479; (TS28, knock-in reporter) PMID:24194600
- Cxcl15: (TS23, RNA in situ) PMID:16602821; (TS28, RNA in situ) PMID:16602821
- Id2: (TS21, RNA in situ) PMID:15618518; (TS27, RNA in situ) PMID:15618518; 1 more
- C130057M05Rik: (TS28, RNA in situ) PMID:16602821; (TS23, RNA in situ) PMID:16602821
- Nxf1 (nuclear RNA export factor 1): (TS27, RNA in situ) PMID:16033648
- Rbmxl1: (TS27, RNA in situ) PMID:16033648
- Atp1a3: (TS28, knock-in reporter) PMID:24194600
- Egr4: (TS27, RNA in situ) PMID:15618518; (TS21, RNA in situ) PMID:15618518
- Neurod6: (TS27, RNA in situ) PMID:15618518; (TS20, RNA in situ) PMID:16860307; 3 more
- Arl15: (TS28, knock-in reporter) PMID:24194600
- Ccnl2: (TS22, RNA in situ) PMID:14681479
- Mlxipl: (TS21, RNA in situ) PMID:15618518
- Cdk5r1 (cyclin dependent kinase 5, regulatory subunit 1): (TS22, RNA in situ) PMID:14681479; (TS23, RNA in situ) PMID:16602821; 1 more
- Manf: (TS28, RNA in situ) PMID:16602821; (TS28, RT-PCR) PMID:18718866; 1 more
- Entpd4: (TS28, RNA in situ) PMID:16602821; (TS23, RNA in situ) PMID:16602821
- Lamb3: (TS28, RNA in situ) PMID:16602821; (TS23, RNA in situ) PMID:16602821
- Fxr2: (TS27, RNA in situ) PMID:16033648
- Ppp2ca: (TS22, RNA in situ) PMID:14681479
- Rian: (TS23, RNA in situ) PMID:16602821; (TS28, RNA in situ) PMID:16602821
- U2af2: (TS27, RNA in situ) PMID:16033648
- Oprk1: (TS21, RNA in situ) PMID:9502813; (TS25, RNA in situ) PMID:9502813; 2 more
- Khdrbs1 (KH domain containing, RNA binding, signal transduction associated 1): (TS27, RNA in situ) PMID:16033648
- Adrb3 (adrenergic receptor, beta 3): (TS23, RNA in situ) PMID:16602821; (TS28, RNA in situ) PMID:16602821
- Septin6: (TS28, RNA in situ) PMID:16602821; (TS23, RNA in situ) PMID:16602821
- Tctn2: (TS28, RNA in situ) PMID:16602821; (TS23, RNA in situ) PMID:16602821
- Prr12: (TS23, RNA in situ) PMID:16602821; (TS28, RNA in situ) PMID:16602821
- Kifc5b: (TS22, RNA in situ) PMID:14681479
- Bbs7: (TS28, RNA in situ) PMID:16602821; (TS23, RNA in situ) PMID:16602821; 1 more
- Csnk1g3: (TS28, RNA in situ) PMID:16602821; (TS23, RNA in situ) PMID:16602821
- Tm9sf3: (TS28, western) PMID:38719197
- Hoxb7: (TS21, RNA in situ) PMID:15618518
- Bhlhe40: (TS28, knock-in reporter) PMID:24194600; (TS21, RNA in situ) PMID:15618518
- Hif1an: (TS28, RT-PCR) PMID:20399150
- Ifngr2: (TS22, RNA in situ) PMID:14681479
- Bcat1: (TS22, RNA in situ) PMID:17150414; (TS24, RNA in situ) PMID:17150414; 3 more
- Hnrnph3: (TS28, RNA in situ) PMID:16602821; (TS23, RNA in situ) PMID:16602821
- Drd1: (TS28, RNA in situ) PMID:16602821; (TS22, RNA in situ) PMID:14681479; 1 more
- Hgh1: (TS23, RNA in situ) PMID:16602821; (TS28, RNA in situ) PMID:16602821
- Sv2c: (TS22, RNA in situ) PMID:14681479
- Six2 (sine oculis-related homeobox 2): (TS27, RNA in situ) PMID:15618518
- Trarg1: (TS28, RT-PCR) PMID:17689857
- Aco1: (TS22, RNA in situ) PMID:14681479
- Dmrta1: (TS20, RNA in situ) PMID:41630050
- Llgl1: (TS22, RNA in situ) PMID:14681479; (TS21, RNA in situ) PMID:15618518
- Epha7: (TS23, RNA in situ) PMID:8541219; (TS23, RNA in situ) PMID:16602821; 5 more
- Dusp14: (TS28, RNA in situ) PMID:16602821; (TS22, RNA in situ) PMID:14681479; 1 more
- Ago3: (TS27, RNA in situ) PMID:16033648
- Ca10: (TS22, RNA in situ) PMID:14681479
- Arid3b: (TS27, RNA in situ) PMID:15618518
- Fgf8: (TS22, RNA in situ) PMID:14681479; (TS28, knock-in reporter) PMID:24194600
- Pold1: (TS22, RNA in situ) PMID:14681479
- Pabpc4 (poly(A) binding protein, cytoplasmic 4): (TS27, RNA in situ) PMID:16033648
- Larp7: (TS27, RNA in situ) PMID:16033648
- Brd7: (TS21, RNA in situ) PMID:15618518; (TS28, RNA in situ) PMID:16602821; 1 more
- Galnt17: (TS22, RNA in situ) PMID:14681479
- E4f1: (TS22, RNA in situ) PMID:14681479
- Dmrta2: (TS26, RNA in situ) PMID:41630050; (TS28, RNA in situ) PMID:41630050; 2 more
- Bdp1: (TS22, RNA in situ) PMID:14681479
- Gdnf: (TS28, RNA in situ) PMID:16602821; (TS23, RNA in situ) PMID:16602821
- Zfp536: (TS28, immunohistochemistry) PMID:19398580; (TS28, knock-in reporter) PMID:24194600
- Scpep1: (TS23, RNA in situ) PMID:16602821; (TS28, RNA in situ) PMID:16602821
- Prdm12: (TS20, immunohistochemistry) PMID:32180559; (TS21, knock-in reporter) PMID:32180559; 1 more
- Ndufs1: (TS22, RNA in situ) PMID:14681479
- Zfp871: (TS28, knock-in reporter) PMID:24194600
- L3mbtl1: (TS21, RNA in situ) PMID:15618518
- Pfdn5: (TS28, knock-in reporter) PMID:24194600
- Chdh: (TS22, RNA in situ) PMID:14681479
- Usf1 (upstream transcription factor 1): (TS21, RNA in situ) PMID:15618518; (TS27, RNA in situ) PMID:15618518
- Yars1: (TS22, RNA in situ) PMID:14681479
- Ankhd1: (TS27, RNA in situ) PMID:16033648
- Prkar1b (protein kinase, cAMP dependent regulatory, type I beta): (TS28, RNA in situ) PMID:16602821; (TS22, RNA in situ) PMID:14681479; 1 more
- Klhdc2: (TS28, knock-in reporter) PMID:24194600
- Utrn: (TS28, RNA in situ) PMID:7731967
- Axl: (TS28, RNA in situ) PMID:16602821; (TS28, knock-in reporter); 1 more
- Txnl1: (TS28, RNA in situ) PMID:16438969
- Erdr1x: (TS28, RNA in situ) PMID:16602821; (TS23, RNA in situ) PMID:16602821
- Dnmt3a: (TS28, RNA in situ) PMID:16602821; (TS23, RNA in situ) PMID:16602821
- Mid1: (TS27, RNA in situ) PMID:15618518; (TS21, RNA in situ) PMID:15618518
- Bcas2: (TS23, RNA in situ) PMID:16602821; (TS28, RNA in situ) PMID:16602821
- Glp1r: (TS28, knock-in reporter) PMID:24194600; (TS28, RT-PCR) PMID:8156917
- Baz2a: (TS23, RNA in situ) PMID:16602821; (TS21, RNA in situ) PMID:21525287; 3 more
- Septin5: (TS22, RNA in situ) PMID:14681479
- Nr4a1 (nuclear receptor subfamily 4, group A, member 1): (TS27, RNA in situ) PMID:15618518
- Abca3 (ATP-binding cassette, sub-family A member 3): (TS28, knock-in reporter) PMID:24194600
- Fkbp7: (TS23, RNA in situ) PMID:16602821; (TS28, RNA in situ) PMID:16602821
- Tarbp2: (TS27, RNA in situ) PMID:16033648
- Atp2a2: (TS28, knock-in reporter) PMID:24194600
- Eef1e1: (TS28, RNA in situ) PMID:16602821; (TS23, RNA in situ) PMID:16602821
- Cacna1s: (TS28, RNA in situ) PMID:16602821; (TS23, RNA in situ) PMID:16602821
- Arf6: (TS23, RNA in situ) PMID:16602821; (TS28, RNA in situ) PMID:16602821
- Csnk2a1: (TS23, RNA in situ) PMID:16602821; (TS23, RNA in situ) PMID:21267068; 2 more
- Ube2m: (TS28, knock-in reporter) PMID:24194600
- Gabre: (TS24, immunohistochemistry) PMID:10022198
- Ptcd1: (TS27, RNA in situ) PMID:16033648
- Hk2 (hexokinase 2): (TS22, RNA in situ) PMID:14681479
- Cp: (TS28, knock-in reporter) PMID:24194600; (TS28, RNA in situ) PMID:16602821; 1 more
- Cxcl5: (TS23, RNA in situ) PMID:16602821; (TS28, RNA in situ) PMID:16602821
- Etfa (electron transferring flavoprotein, alpha polypeptide): (TS22, RNA in situ) PMID:14681479
- Bmi1: (TS23, RNA in situ) PMID:16602821; (TS22, RNA in situ) PMID:14681479; 1 more
- Pitpnm1: (TS23, RNA in situ) PMID:16602821; (TS28, RT-PCR) PMID:15870395; 1 more
- Ngb: (TS28, RT-PCR) PMID:27542528
- Prkca: (TS22, RNA in situ) PMID:14681479
- Adora2b: (TS23, RNA in situ) PMID:16602821; (TS28, RNA in situ) PMID:16602821
- Eef1a2: (TS28, RNA in situ) PMID:16602821; (TS23, RNA in situ) PMID:16602821
- Map3k7: (TS28, knock-in reporter) PMID:24194600
- Slc22a4: (TS23, RNA in situ) PMID:21267068
- Dhh (desert hedgehog): (TS23, RNA in situ) PMID:16602821; (TS28, RNA in situ) PMID:16602821
- Pak4: (TS22, RNA in situ) PMID:14681479
- Pisd: (TS22, RNA in situ) PMID:14681479; (TS28, RNA in situ) PMID:16602821; 1 more
- Il10rb: (TS22, RNA in situ) PMID:14681479
- Mapk8ip2: (TS22, RNA in situ) PMID:14681479
- Hey1 (hairy/enhancer-of-split related with YRPW motif 1): (TS21, RNA in situ) PMID:15618518
- Ogt: (TS22, RNA in situ) PMID:14681479

Identifier: EMAPA:17536
Parent terms: part of diencephalon
Child terms with annotated genes: hypothalamus mantle layer (408); hypothalamus marginal layer (3); hypothalamus ventricular layer (465); hypothalamic nucleus (192); hypothalamus lateral zone (43); hypothalamus medial zone (151); hypothalamus periventricular zone (135); hypothalamus vascular element (1); hypothalamus subventricular zone (4); preoptic area (129); hypothalamus periventricular region (9); mammillary area (86)
